Organism: Homo sapiens
Source: Enrichr library Azimuth 2023
Set type: marker genes of a cell type
Resource: https://azimuth.hubmapconsortium.org/

Genes (9):
C1orf54, CORO1A, CPNE3, CPVL, HLA-DMA, HLA-DQA1, HLA-DQB1, LSP1, WDFY4

Set: Lung V2 (HLCA)-ann Level 4-DC1
